Organism: Sus scrofa
Source: Gene Ontology annotations
Aspect: molecular function
Evidence codes: IBA biological aspect of ancestor; IEA electronic annotation

Genes annotated directly (2):
- ORC4: enables, IBA; IEA
- ORC2: enables, IBA; IEA

Genes annotated directly: enables, IBA (7):
- CDC45 (cell division cycle 45)
- CDC6 (cell division cycle 6)
- MCM10
- ORC1
- ORC3
- ORC5
- POLA1 (DNA polymerase alpha 1, catalytic subunit)

Genes annotated directly: enables, IEA (4):
- DDX11 (DEAD/H-box helicase 11)
- DHX9 (DExH-box helicase 9)
- GRWD1 (glutamate rich WD repeat containing 1)
- MCM5 (minichromosome maintenance complex component 5)

GO term: DNA replication origin binding
Binding to a DNA replication origin, a unique DNA sequence of a replicon at which DNA replication is initiated and proceeds bidirectionally or unidirectionally.
Identifier: GO:0003688
Parent terms: is a sequence-specific double-stranded DNA binding
